CDKL5 (cyclin dependent kinase like 5)
Homo sapiens, KEA3, PhosphoNetworks.rawKSI library

Content: substrates found on protein microarrays (PhosphoNetworks)

Substrates (49):
- RPA1 (replication protein A1)
- CDK9 (cyclin dependent kinase 9)
- GPBP1L1 (GC-rich promoter binding protein 1 like 1)
- PRKACA (protein kinase cAMP-activated catalytic subunit alpha)
- MAPK12 (mitogen-activated protein kinase 12)
- EEF1D (eukaryotic translation elongation factor 1 delta)
- MYRF (myelin regulatory factor)
- MAPK8 (mitogen-activated protein kinase 8)
- OLIG3 (oligodendrocyte transcription factor 3)
- RAD51 (RAD51 recombinase)
- NANOS1 (nanos C2HC-type zinc finger 1)
- FGR (FGR proto-oncogene, Src family tyrosine kinase)
- DGCR8 (DGCR8 microprocessor complex subunit)
- NOL7 (nucleolar protein 7)
- PLCD4 (phospholipase C delta 4)
- PBX2 (PBX homeobox 2)
- RIPK3 (receptor interacting serine/threonine kinase 3)
- PGM1 (phosphoglucomutase 1)
- AGO2 (argonaute RISC catalytic component 2)
- DSE (dermatan sulfate epimerase)
- MAGEA4 (MAGE family member A4)
- CHEK2 (checkpoint kinase 2)
- NOC4L (nucleolar complex associated 4 homolog)
- RPS6KA2 (ribosomal protein S6 kinase A2)
- SRA1 (steroid receptor RNA activator 1)
- ABI2 (abl interactor 2)
- CDK13 (cyclin dependent kinase 13)
- DNAJB2 (DnaJ heat shock protein family (Hsp40) member B2)
- ASAP3 (ArfGAP with SH3 domain, ankyrin repeat and PH domain 3)
- CSTF2T (cleavage stimulation factor subunit 2 tau variant)
- ZBED1 (zinc finger BED-type containing 1)
- MAPK7 (mitogen-activated protein kinase 7)
- MLX (MAX dimerization protein MLX)
- ZBTB18 (zinc finger and BTB domain containing 18)
- EIF4A3 (eukaryotic translation initiation factor 4A3)
- PRNP (prion protein (Kanno blood group))
- MDFI (MyoD family inhibitor)
- MBNL3 (muscleblind like splicing regulator 3)
- ANKS1A (ankyrin repeat and sterile alpha motif domain containing 1A)
- ZAP70 (zeta chain of T cell receptor associated protein kinase 70)
- PRKCD (protein kinase C delta)
- STK16 (serine/threonine kinase 16)
- PTBP1 (polypyrimidine tract binding protein 1)
- CTTN (cortactin)
- BMX (BMX non-receptor tyrosine kinase)
- SSBP4 (single stranded DNA binding protein 4)
- ACTL6B (actin like 6B)
- CIAO1 (cytosolic iron-sulfur assembly component 1)
- DDX39A (DExD-box helicase 39A)
